Organism: Homo sapiens
Source: Enrichr library DisGeNET
Set type: genes associated with a disease
Resource: https://www.disgenet.org

Genes (13):
ALK, COL4A6, FLVCR2, CD6, ELOC, VHL, PGR, MED12, MET, FH, BHD, COL4A5, TP53

Set: Leiomyomatosis
